Organism: Caenorhabditis elegans
Source: WormEnrichr library GO Cellular Component GeneRIF Predicted zscore
Set type: genes predicted for the term from their co-expression with genes already linked to it

Genes (200):
afd-1 alg-2 apb-1 aqp-2 ark-1 arl-8 arx-2 asd-1 atf-2 atf-6 bath-43 baz-2 bed-2 bltp-3B C05E11.3 C06A6.2 C06B8.7 C14C11.7 C33A11.2 C34F6.9 cam-1 cbp-1 ccr-4 cdc-25.2 ceh-58
cey-1 chd-7 chts-1 cni-1 cnt-2 coh-1 col-121 crb-1 csk-1 cst-1 cutl-28 daf-1 daf-19 ddr-2 dgn-1 dip-2 dlg-1 dpy-17 dpy-21 dpy-27 dyf-7 ebax-1 efn-4 egl-27 egl-46
ehs-1 elt-6 emc-6 epn-1 evl-18 exc-4 F14B4.1 F20C5.6 F26F2.8 F31A3.5 F31B9.3 F35A5.8 F35D2.3 F36D4.5 F38B7.3 F46H5.4 F47G4.4 F52D10.2 F52G3.1 F53A2.9 F53B3.5 F54D10.5 F56C11.5 flcn-1 ftt-2
gakh-1 gei-4 gei-8 gex-2 grk-1 guk-1 hbl-1 hmp-1 hmr-1 hrpa-1 hsf-1 htz-1 ifa-3 ins-34 jmjd-2 jmjd-3.1 K04C1.2 K09F5.6 K10C3.4 kal-1 lat-1 ldb-1 let-526 let-92 lgl-1
lin-66 lrch-1 lron-11 M01E5.3 mab-20 madf-2 magi-1 mbk-2 mec-8 mel-11 mig-10 mig-2 miz-1 mlc-5 moc-1 mrg-1 mtm-3 mvb-12 mys-2 nab-1 nhr-168 nhr-181 nhr-20 nhr-49 nlr-1
noca-1 nstp-1 nsy-4 nyn-2 osg-1 pbrm-1 peli-1 pig-1 pkn-1 plx-1 plx-2 pqn-21 pqn-41 prkl-1 pros-1 ptp-3 ptrn-1 R03H10.2 R04E5.8 R09F10.3 rab-14 rab-6.2 rga-2 rgl-1 rig-1
rin-1 rnp-1 sam-10 sam-4 sao-1 sax-3 sdn-1 set-16 set-19 set-20 slrp-1 snf-1 snx-27 sor-1 spat-3 spc-1 src-1 sup-17 sup-37 sur-2 swsn-1 syd-2 syd-9 T09B4.5 T10D4.6
tag-266 tag-275 ten-1 toca-1 tol-1 tram-1 tres-1 ttyh-1 ulp-4 unc-26 unc-34 unc-50 unc-84 vab-1 vav-1 W05H9.2 wnk-1 wts-1 Y119C1B.10 Y57G11C.33 zag-1 ZC53.1 zer-1 zfp-1 ZK484.3

Gene set: trans-Golgi network membrane (GO:0032588)
